Organism: Homo sapiens
Source: Enrichr library Jensen COMPARTMENTS
Set type: proteins located in a subcellular compartment
Resource: http://compartments.jensenlab.org/

Genes (441):
ABCB10, ABCB5, ABCB7, ABCB8, ABCG4, ACAA1, ACAA2, ACSL1, ACSM1, ACSS2, ADSL, AFG3L2, AK2, ALB, ALX4, AMY1A, AMY1B, AMY1C, ANO3, ANXA5, ANXA6, APEX1, APOO, APOOL, AQP8,
ARPP21, ARRDC3, ATAD3A, ATP11A, ATP12A, ATP23, ATP4A, ATP5IF1, ATP5ME, ATP5MF, ATP5PO, AWAT2, B4GALNT1, BAG5, BAG6, BCL2A1, BCL2L1, BMX, BNC1, BPI, BRSK1, BRSK2, C4BPA, C9, CA6,
CALM1, CALM2, CALM3, CALY, CAMK2N2, CAMP, CCL15, CCL15-CCL14, CCL26, CD248, CD79A, CDIPT, CENPV, CFAP410, CHCHD1, CHCHD3, CHCHD4, CHCHD6, CHDH, CIMAP2, CKMT2, CLEC5A, CNOT8, COA3, COA4,
COA7, COL27A1, COPB1, COPG1, COPRS, COQ2, COQ3, COQ4, COQ6, COQ7, COQ8A, COQ8B, COX18, COX19, COX20, COX4I1, COX5A, CPT1A, CPT2, CSN3, CSNK2B, CST1, CST2, CST4, CSTB,
CTRB1, CTSC, CYB5A, CYC1, CYCS, CYP11A1, CYP2B6, DAZAP2, DCTD, DDX21, DECR1, DEFA5, DEFB104A, DEFB104B, DEFB118, DENR, DGKD, DGKE, DHFR, DHFR2, DHODH, DIABLO, DIPK2A, DLAT, DLL1,
DMBT1, DNAJC11, DNAJC19, DNLZ, DNM1, DNM1L, DOK4, DSPP, DUSP18, E7EVK2, EEF1A1, EMD, EPHA2, EPHA3, EPPIN, EPPIN-WFDC6, ERC2-IT1, ERG, ETV7, FBXO8, FBXW10, FBXW10B, FDX1, FDXR, FIS1,
FKBP2, FLII, FNTA, GAGE12G, GAGE12I, GALE, GALM, GALP, GATD3, GDPD4, GFER, GHITM, GJA1, GJC3, GLDN, GLI2, GLYCTK, GNAS, GOLPH3, GPI, GRPEL1, GYPA, GYPE, HADH, HADHA,
HADHB, HIGD1A, HMGA2, HMSD, HPR, HRC, HSPA4, HSPB6, HSPD1, HSPE1, HTN1, HTN3, HTRA1, HTRA2, IMMT, INO80, INS, IRF6, ISM1, KANSL3, KCNJ8, KCNMB4, KLK8, LAP3, LBR,
LEMD3, LEP, LETM1, LHFPL5, LHPP, LONP1, LOXL1, LPO, LYZ, MAGT1, MAIP1, MARCHF5, MCU, MCUB, MCUR1, MDH1, MDH2, MED12L, METTL17, MFF, MFN1, MFN2, MGAM, MICOS10, MICOS13,
MICU1, MICU2, MIPEP, MORC1, MORN1, MPV17, MPV17L2, MRPL13, MRPL36, MRPL48, MRPL49, MRPL51, MRPL58, MRPS12, MRS2, MSS51, MT-ATP6, MT-CO3, MT-CYB, MT1M, MTCH1, MTF1, MTG1, MTG2, MTX2,
MUC5B, MUC7, MXI1, NALCN, NDUFA1, NDUFA11, NDUFA5, NDUFAF5, NDUFAF7, NDUFB11, NDUFB6, NDUFS4, NDUFS6, NDUFS7, NEU3, NIPSNAP1, NIPSNAP2, NLN, NME1, NME4, NNT, NSFL1C, NSG2, NT5M, NUP210,
OGDH, OMA1, OPA1, OPRM1, OPRPN, OTC, OXA1L, PAM16, PAPOLG, PARL, PCYT2, PDSS1, PET100, PET117, PGLS, PGLYRP2, PHB1, PHB2, PHF12, PISD, PLA2G1B, PLEKHO1, POLR2H, POMC, POU3F1,
PPA1, PPA2, PPIF, PPIG, PPP1R8, PRB1, PRB2, PRDM10, PRELID1, PRELID3B, PRH1, PRH2, PRPF3, PRPS1, PRPS1L1, PRR16, PRTG, PSD, PSD2, PTDSS1, PTDSS2, PTGS1, PTS, PYURF, R3HCC1L,
RAD51, REXO1L1P, RHBDL1, RIBC2, RIC1, RMND1, RNF112, ROMO1, RPL10, S100A8, S100A9, SAMM50, SCIN, SCP2, SCT, SDSL, SEC11C, SERINC1, SERTAD3, SIK1, SKAP2, SLC25A1, SLC25A10, SLC25A11, SLC25A12,
SLC25A13, SLC25A14, SLC25A20, SLC25A21, SLC25A23, SLC25A24, SLC25A25, SLC25A26, SLC25A27, SLC25A29, SLC25A3, SLC25A4, SLC25A5, SLC25A6, SLC27A1, SLC35A1, SLC4A1AP, SLC8B1, SMARCA2, SMARCA4, SMOX, SOD1, SP100, SP7, SPG7,
SPINK1, SSBP1, STAB2, STAR, STARD3, STARD7, STATH, STS, SURF1, TAFAZZIN, TAP2, TCFL5, TCTA, TF, TFAM, THOP1, THTPA, TIMM10, TIMM10B, TIMM13, TIMM17A, TIMM21, TIMM22, TIMM23, TIMM23B,
TIMM44, TIMM50, TIMM8A, TIMM9, TIMMDC1, TMEM11, TMEM126A, TMEM126B, TMEM65, TNFAIP1, TNFRSF11A, TOMM20, TOMM22, TOMM40, TOMM5, TOMM7, TOMM70, TRA-TGC7, TRAIP, TRIAP1, TRIM8, TRK-TTT3, TSHZ1, TSPO, TTR,
TXN, TYRO3, UCP1, UCP2, UCP3, UQCRC1, UQCRFS1, VDAC1, VDAC2, VPS26C, WDR7, WDTC1, WNK1, XK, YME1L1, ZDHHC9

Gene set: Pellicle
